Organism: Caenorhabditis elegans
Source: WormEnrichr library GO Molecular Function AutoRIF
Set type: genes linked to the term through PubMed papers that mention both

Genes (110):
ego-1, fog-1, ife-3, smu-2, ztf-17, fox-1, smo-1, mex-1, F15E6.3, hrpr-1, rnp-2, swsn-4, raga-1, skn-1, nhr-43, unc-44, spn-4, pal-1, sym-2, teg-4, par-4, nfya-1, pos-1, mec-1, bed-3,
ssup-72, exc-7, emb-4, ife-1, alg-1, ife-4, tbx-37, nfyb-1, let-2, rsks-1, sap-49, pkc-3, atl-1, sym-3, sup-12, smu-1, ser-5, egl-15, syp-2, pgl-1, unc-52, pie-1, ife-2, drh-3, hif-1,
qua-1, nrde-4, dlk-1, ife-5, mex-5, fbf-2, par-3, spk-1, unc-32, prp-21, fem-3, let-526, sym-4, rde-1, dcr-1, rnp-1, mog-4, gon-2, lin-28, pgp-9, tbx-2, tbx-9, apx-1, gon-4, uaf-2,
lir-1, hrde-1, rnp-3, tbx-38, sym-1, mog-2, gei-17, nrde-3, nrde-2, ehn-3, mex-3, glp-4, mec-8, mec-2, gem-4, dhc-1, sydn-1, elt-6, daf-12, lin-26, rsp-3, lin-39, K07C5.2, syp-3, nfyc-1,
fbf-1, nrde-1, sfa-1, nos-2, unc-54, smg-4, unc-75, unc-60, him-3, gld-1

Set: pre-mRNA binding (GO:0036002)
